Organism: Mus musculus
Source: Gene Ontology annotations
Aspect: molecular function
Evidence codes: EXP inferred from experiment; IBA biological aspect of ancestor; IDA direct assay; IEA electronic annotation; IMP mutant phenotype; ISO sequence orthology

Genes annotated directly (3):
- Eogt (EGF domain specific O-linked N-acetylglucosamine transferase): enables, IDA PMID:22310717; IEA; IBA
- Ogt (O-linked N-acetylglucosamine (GlcNAc) transferase (UDP-N-acetylglucosamine:polypeptide-N-acetylglucosaminyl transferase)): enables, IDA (part of positive regulation of transcription by RNA polymerase II; occurs in hepatocyte; occurs in nucleus; has output Mlxipl; directly positively regulates DNA-binding transcription activator activity, RNA polymerase II-specific) PMID:21471514; IMP PMID:23395176; IDA PMID:23777819; EXP PMID:29465778; 3 more
- Pomgnt2 (protein O-linked mannose beta 1,4-N-acetylglucosaminyltransferase 2): enables, IBA; IEA; ISO; ISO PMID:23929950

GO term: protein O-acetylglucosaminyltransferase activity
Catalysis of the reaction: UDP-N-acetyl-D-glucosamine + [protein]-L-serine = UDP + [protein]-3-O-(N-acetyl-D-glucosaminyl)-L-serine, or UDP-N-acetyl-D-glucosamine + [protein]-L-threonine = UDP + [protein]-3-O-(N-acetyl-D-glucosaminyl)-L-threonine.
Identifier: GO:0097363
Synonyms: O-GlcNAc transferase; O-linked N-acetylglucosaminyltransferase; OGTase; protein O-GlcNAc transferase activity; UDP-N-acetyl-D-glucosamine:protein-O-beta-N-acetyl-D-glucosaminyl transferase
Parent terms: is a acetylglucosaminyltransferase activity; is a catalytic activity, acting on a protein
